# autosomal recessive nonsyndromic hearing loss 12

Organism: Homo sapiens
Source: GenCC gene-disease validity submissions

Genes (1):
- CDH23 (cadherin related 23): strong (autosomal recessive, Labcorp Genetics (formerly Invitae)) PMID:12075507 PMID:12522556; definitive (autosomal recessive, G2P) PMID:11090341 PMID:12075507

Identifier: MONDO:0011067
